Organism: Rattus norvegicus
Source: DrugCentral

Targets (11):
- Cyp7a1 (cytochrome P450 family 7 subfamily A member 1): pIC50 6.71; enzyme
- Cyp11a1 (cytochrome P450, family 11, subfamily a, polypeptide 1): pIC50 5.91; enzyme
- Cyp24a1 (cytochrome P450, family 24, subfamily a, polypeptide 1): pIC50 4.7; enzyme
- Cyp17a1 (cytochrome P450, family 17, subfamily a, polypeptide 1): pIC50 6.69; enzyme
- Htr1b (5-hydroxytryptamine receptor 1B): pKi 5.211; gpcr
- Pgrmc1 (progesterone receptor membrane component 1): pKi 5.009; membrane receptor
- Cyp51 (cytochrome P450, family 51): pKi 7.19; enzyme
- Abcb11 (ATP binding cassette subfamily B member 11): pIC50 4.81; transporter
- Adra1a (adrenoceptor alpha 1A): pIC50 4.45; gpcr
- Gnrhr (gonadotropin releasing hormone receptor): pKd 9.66; gpcr
- Adra1b (adrenoceptor alpha 1B): pKi 4.897; gpcr

Compound: ketoconazole
